# type 1 neuromedin U receptor binding

Organism: Homo sapiens
Source: Gene Ontology annotations
Aspect: molecular function
Evidence codes: IDA direct assay

Binding to a type 1 neuromedin U receptor.

Genes annotated directly (1):
- NMU (neuromedin U): enables, IDA PMID:10894543; IDA PMID:11027493

Identifier: GO:0031839
Parent terms: is a neuromedin U receptor binding
